GO term: glycerophosphoinositol inositolphosphodiesterase activity
Species: Macaca mulatta
Database: Gene Ontology annotations
Description: Catalysis of the reaction: H2O + 1-(sn-glycero-3-phospho)-1D-myoinositol = 1D-myo-inositol 1-phosphate + glycerol.
Identifier: GO:0047394
Synonyms: 1,2-cyclic-inositol-phosphate phosphodiesterase activity
Parent terms: is a phosphoric diester hydrolase activity
Aspect: molecular function
Evidence codes: IEA electronic annotation

Genes annotated directly (1):
- GDPD2 (glycerophosphodiester phosphodiesterase domain containing 2): enables, IEA
